Organism: Homo sapiens
Source: Enrichr library Rare Diseases AutoRIF ARCHS4 Predictions
Set type: genes associated with a disease
Resource: https://amp.pharm.mssm.edu/geneshot/

Genes (200):
ABCA7, ACIN1, ACTR2, ADAR, ADCY7, AKAP13, AKNA, ALOX5, ANAPC2, AP5B1, ARAP1, ARHGAP27, ARHGAP30, ARHGAP4, ARHGAP45, ARHGEF1, ARHGEF11, ARHGEF18, ARHGEF2, ATP2A3, ATXN1L, ATXN2L, ATXN7L3, BAZ2A, BLTP2,
CABIN1, CHD3, CHST15, CIC, CLASRP, CMTR1, CNOT1, CPSF7, CREBBP, CSK, CSNK1G2, CTDSP1, CTDSP2, CUL9, CYTH1, DCAF15, DDX17, DENND3, DENND4B, DENND5A, DIDO1, DNM2, DOCK2, DOCK8, EHBP1L1,
ELF4, EML3, EP300, FAM53B, FBRS, FMNL1, FOSL2, FURIN, GAK, GMIP, GNAI2, GRK2, GRK6, H6PD, HCK, HNRNPUL1, HTT, HUWE1, IGF2R, IL17RA, INPPL1, ISY1-RAB43, ITGAX, ITPR2, KDM2A,
KDM3B, KDM4B, KDM5C, KDM6B, KHNYN, KLF13, KMT2B, LCP1, LENG8, LRCH4, LYN, MACF1, MAN2B1, MAN2C1, MAP3K3, MAPKAPK2, MARF1, MARK2, MCL1, MCM3AP, MED12, MED13L, MGAT1, MGRN1, MINK1,
MLLT6, MYH9, MYO1G, MYO9B, N4BP1, NADK, NBEAL2, NCF2, NCKAP1L, NCOR2, NLRC5, NOD2, NOP9, NOTCH2, NUMA1, OGFR, PACS1, PACSIN2, PBX2, PCNX1, PCNX3, PHRF1, PICALM, PIK3R5, PLCB2,
PLEKHO2, POLR2A, PPP1R18, PPP1R9B, PPP6R1, PREX1, PRKCD, PRMT2IP, PRRC2A, PTK2B, PTPRJ, RAB35, RAPGEF1, REXO1, RIC1, RNF169, RNF213, RP11-488L18.4, RXRA, SBF1, SBNO2, SEC16A, SEPTIN9, SETD1B, SF1,
SH3BP1, SLC6A6, SMAP2, SMCR8, SMG1, SP1, SRCAP, SRRM2, STAT5B, STAT6, STK40, SUN2, SUPT6H, TAOK2, TATDN2, TBC1D2B, TCF20, TCIRG1, TEP1, TGFB1, TGOLN2, THEMIS2, TLN1, TMEM127, TNFRSF1B,
TRANK1, TRAPPC10, TRAPPC14, TRIM25, TRIP12, TRRAP, TTC7A, TYK2, UBR4, UBTF, UPF1, USP19, USP24, VASP, WAS, WDR26, WDR81, WDTC1, WIPF1, WNK1, XPO6, ZFYVE26, ZNF592, ZNF710, ZSWIM8

Gene set: Uniparental disomy of 6
